Organism: Rattus norvegicus
Source: Alliance of Genome Resources disease annotations
Evidence codes: IEA electronic annotation

Associated genes (5):
- Chkb (choline kinase beta): implicated via orthology, IEA based on CHKB (Hsa)
- RT1-B (RT1 class II, locus B): implicated via orthology, IEA based on HLA-DQB1 (Hsa)
- RT1-Bb (RT1 class II, locus Bb): implicated via orthology, IEA based on HLA-DQB1 (Hsa)
- RT1-Db1 (RT1 class II, locus Db1): implicated via orthology, IEA based on HLA-DRB1 (Hsa)
- RT1-Db2 (RT1 class II, locus Db2): implicated via orthology, IEA based on HLA-DRB1 (Hsa)

Further genes annotated to more specific terms (8):
Atxn3, Cd40lg, Dnmt1, Hcrt, Hcrtr2, Mog, RT1-Ba, RT1-Hb-ps1

Disease: recurrent hypersomnia
A sleep disorder that involves recurring bouts of excessive amounts of sleepiness.
Identifier: DOID:8619
Synonyms: disorders of excessive somnolence; DOES (Disorders of Excessive Somnolence); Excessive Somnolence Disorder; excessive somnolence disorders; Hypersomnia; Hypersomnias
Parent terms: is a Intrinsic Sleep Disorders
Child terms with annotated genes: narcolepsy (13)
